Organism: Mus musculus
Source: MSigDB 2026.2.Mm, GO biological process

Members (290):
Atp5pd, Ier3, Lipa, mt-Nd6, Ndufb5, Ndufa7, S100a1, Cfh, Ppargc1a, Fam210b, Selenon, Tspo, Ndufs4, Sdhb, Trem2, Atp5f1b, Prkag3, Zbtb7a, Atp6v1a, Atp1a2, Gnai3, Atp6v1b1, Ndufa1, Ak3, Eno2,
Ndufb10, Ddit4, Ndufb2, Slc25a13, Cox6b2, Ampd2, Atp5po, Ndufa12, Il3, Gapdh, Atpsckmt, Sdha, Cmpk1, Ndufb6, Atp5f1c, Ep300, Abcc9, Ndufs6, mt-Nd1, Atp7a, Nme1, Nme9, Ndufab1, Entpd3, Mir1a-2,
Tkfc, Hkdc1, 1700009N14Rik, Hspa1b, Vcp, Mir1a-1, Hk1, Ndufv2, Igf1, Myh8, Pgk2, Pkm, Entpd4, Ndufv3, Impdh2, Entpd1, Pfkfb2, Prkaa2, Ins1, Slc25a12, Itpa, Stat3, Bpgm, Tpi1, Trex1,
Esrrb, Myh3, Map2k1, Ndufa10, Ndufc1, Nme3, Trim63, Sphk2, Rasl2-9, Prkaca, Opa1, Actn3, Hk2, Gpd1, Pfkl, Prkn, Col6a1, Myc, Lrrk2, Bcl2l13, Atp5mc1, Ncor1, Ndufs3, Fignl1, Abcc6,
Atp5mf, Ppp2ca, Eno3, Aldob, Ogt, Gck, Adpgk, Eno1, Ndufs5, Galk1, Ndufv1, Nme7, Htr2a, Mlxipl, Mlst8, Atp5pb, Hif1a, Aldoart2, Stoml2, Atp5f1e, Ndufb8, Ndufa2, Tgfb1, Nudt2, Ndufb11,
Bend3, Bcl2l1, mt-Nd4l, Ucp2, Ak4, Uchl1, Gale, Cox11, Khk, Letmd1, Uck2, Aldoc, Aldoa, Ndufa9, Nme5, Dnajc30, Clpx, Nmnat1, Mtor, Dctpp1, Tigar, Slc25a25, mt-Nd2, Eno4, Nudt5,
Ndufs8, Parp1, mt-Atp8, Hspa8, Pfkfb3, Prkaa1, Ampd3, Gtpbp1, Ndufb4, Ndufb1, Src, Insr, Dhodh, Hdac4, mt-Atp6, Atp5mg, Pgk1, Ran, Ndufb7, mt-Nd5, Enpp1, Pgam2, Myh6, Pfkfb1, Atp6v1b2,
Ldhd, Nme4, Ndufa8, Ndufs2, Smpdl3a, Nt5e, Ctps2, Nme2, Umps, Rptor, Atp5if1, Arnt, Prxl2c, Psen1, Sirt6, Hk3, Ndufb3, Yap1, Fabp1, Rab23, Pgam1, Ak2, Tafazzin, mt-Nd4, Pfkm,
Ctps1, Ndufa6, Ctns, Nme6, Myh7, Atp1b1, App, Rhoa, Hspa12a, Fkrp, Impdh1, Atp5mc3, Git1, Ak5, Ak1, Atp5pf, Ins2, Slc4a4, Enpp3, Flcn, Foxk1, Foxk2, Sdhc, Galt, Gapdhs,
Ndufa3, Slc2a6, Entpd7, Xpo4, Mtch2, Ndufs1, Atp5f1d, Pid1, Pfkp, Mttp, Ppara, Gapdhrt, Ndufb9, Bloc1s6, Efl1, Ndufa5, Adcy10, Gimap7, Ola1, Rhoq, Sdhd, Ndufs7, Zbtb20, Cad, Ldhc,
Bad, Mfsd8, Prkag2, Jmjd8, Mfn1, Atp5f1a, Nupr1, P2rx7, Pfkfb4, Gpi1, Atp5mc2, Dnm1l, Fbp1, Gapdhrt2, Gpr87, Ndufa13, Arl2, Tmsb4x, Pklr, Ndufa11, Prkag1, Ifng, Fam3a, Atg5lrt, Cbfa2t3,
Eif6, Ndufc2, Fis1, Antkmt, Uck1, Hspa1a, Atp5me, Hnf1a, Pnp, Parg, Slc4a1, Mpi, mt-Nd3, Myog, Il4

Gene list: GOBP_NUCLEOSIDE_TRIPHOSPHATE_METABOLIC_PROCESS
nucleoside triphosphate metabolic process
Exact source: GO:0009141
